# protein localization to centrosome (GO:0071539)

Organism: Homo sapiens
Source: miEAA, GO Annotations indirect mature

microRNAs (262):
hsa-miR-106a-5p hsa-miR-6799-5p hsa-miR-3683 hsa-miR-4779 hsa-miR-215-5p hsa-miR-17-3p hsa-miR-4731-5p hsa-miR-518a-5p hsa-miR-302f hsa-miR-4722-5p hsa-miR-27b-3p hsa-miR-4646-5p hsa-miR-362-3p hsa-miR-7155-3p hsa-miR-3929 hsa-miR-30b-3p hsa-miR-186-3p hsa-miR-520h hsa-miR-6893-5p hsa-miR-520a-3p hsa-miR-1245a hsa-miR-5089-5p hsa-miR-4770 hsa-miR-502-3p hsa-miR-155-5p
hsa-miR-3689a-3p hsa-miR-523-5p hsa-miR-3192-5p hsa-miR-6790-3p hsa-miR-940 hsa-miR-877-3p hsa-miR-527 hsa-miR-665 hsa-miR-1307-3p hsa-miR-510-5p hsa-miR-149-3p hsa-miR-4327 hsa-miR-3178 hsa-miR-372-5p hsa-miR-4478 hsa-miR-212-5p hsa-miR-4712-5p hsa-miR-6806-3p hsa-miR-4448 hsa-miR-4768-3p hsa-miR-302e hsa-miR-518e-5p hsa-miR-7106-5p hsa-miR-485-5p hsa-miR-150-5p
hsa-miR-3612 hsa-miR-6884-5p hsa-miR-520g-3p hsa-miR-3160-5p hsa-miR-21-5p hsa-miR-651-5p hsa-miR-526a-5p hsa-miR-3189-3p hsa-miR-519a-5p hsa-miR-4505 hsa-miR-3622a-3p hsa-miR-6731-5p hsa-miR-6088 hsa-miR-520b-3p hsa-miR-6830-3p hsa-miR-616-5p hsa-miR-93-5p hsa-miR-8055 hsa-miR-219b-3p hsa-miR-96-5p hsa-miR-132-3p hsa-miR-519c-5p hsa-miR-4676-3p hsa-miR-6787-3p hsa-miR-619-5p
hsa-miR-17-5p hsa-miR-522-5p hsa-miR-3613-3p hsa-miR-338-3p hsa-miR-2467-3p hsa-let-7d-3p hsa-miR-6785-5p hsa-miR-4294 hsa-miR-640 hsa-miR-4284 hsa-let-7b-5p hsa-miR-373-3p hsa-miR-195-3p hsa-miR-539-5p hsa-miR-1285-5p hsa-miR-4302 hsa-miR-373-5p hsa-miR-376c-3p hsa-miR-149-5p hsa-miR-3136-3p hsa-miR-3689c hsa-miR-26b-5p hsa-miR-520c-5p hsa-miR-30c-2-3p hsa-miR-6506-5p
hsa-miR-181a-5p hsa-miR-378a-5p hsa-miR-4534 hsa-miR-4777-5p hsa-miR-3529-3p hsa-miR-518f-5p hsa-miR-302c-3p hsa-miR-8079 hsa-miR-519b-5p hsa-miR-593-5p hsa-miR-578 hsa-miR-512-3p hsa-miR-4309 hsa-miR-192-5p hsa-miR-3622b-3p hsa-miR-6883-5p hsa-miR-127-5p hsa-miR-382-5p hsa-miR-6765-3p hsa-miR-556-5p hsa-miR-7108-5p hsa-miR-887-5p hsa-miR-186-5p hsa-miR-330-5p hsa-miR-4695-5p
hsa-miR-486-5p hsa-miR-6794-3p hsa-miR-5589-5p hsa-miR-892c-3p hsa-miR-922 hsa-miR-302b-3p hsa-miR-4266 hsa-miR-4314 hsa-miR-519d-3p hsa-miR-6499-3p hsa-miR-134-3p hsa-miR-590-3p hsa-miR-331-5p hsa-miR-18a-5p hsa-miR-3664-3p hsa-miR-4433a-3p hsa-miR-302a-3p hsa-miR-1304-3p hsa-miR-20a-5p hsa-miR-6511a-5p hsa-miR-181a-3p hsa-miR-4795-3p hsa-miR-1224-3p hsa-miR-30c-1-3p hsa-miR-3664-5p
hsa-miR-4649-3p hsa-miR-512-5p hsa-miR-383-3p hsa-miR-4530 hsa-miR-29a-3p hsa-miR-6780a-5p hsa-miR-452-5p hsa-miR-92b-3p hsa-miR-8485 hsa-miR-7160-5p hsa-miR-650 hsa-miR-4508 hsa-miR-92a-3p hsa-miR-142-3p hsa-miR-5586-5p hsa-miR-6878-5p hsa-miR-5192 hsa-let-7e-3p hsa-miR-3928-5p hsa-miR-1827 hsa-miR-518d-5p hsa-miR-8082 hsa-miR-663b hsa-miR-329-3p hsa-miR-5787
hsa-miR-4305 hsa-miR-7977 hsa-miR-371b-5p hsa-miR-1247-3p hsa-miR-520c-3p hsa-miR-32-5p hsa-miR-2115-5p hsa-miR-6513-3p hsa-miR-484 hsa-miR-8085 hsa-miR-6514-5p hsa-miR-326 hsa-miR-510-3p hsa-miR-432-5p hsa-miR-221-3p hsa-miR-6779-5p hsa-miR-602 hsa-miR-2681-5p hsa-miR-526b-3p hsa-miR-6808-5p hsa-miR-16-2-3p hsa-miR-99a-3p hsa-miR-106b-5p hsa-miR-4537 hsa-miR-24-3p
hsa-miR-4638-5p hsa-miR-3689b-3p hsa-miR-99b-3p hsa-miR-371a-5p hsa-miR-377-3p hsa-miR-520d-3p hsa-miR-372-3p hsa-miR-33a-5p hsa-miR-1289 hsa-miR-4268 hsa-miR-1271-5p hsa-miR-541-3p hsa-miR-212-3p hsa-miR-514a-5p hsa-miR-5585-5p hsa-miR-301a-3p hsa-miR-7114-5p hsa-miR-1277-5p hsa-miR-6507-5p hsa-miR-1910-3p hsa-miR-6844 hsa-miR-1301-5p hsa-miR-3198 hsa-miR-335-5p hsa-miR-6821-3p
hsa-miR-1273h-5p hsa-miR-6772-3p hsa-miR-6733-3p hsa-miR-7107-5p hsa-miR-4486 hsa-miR-302d-3p hsa-miR-1234-3p hsa-miR-496 hsa-miR-6796-3p hsa-miR-129-5p hsa-miR-1273c hsa-miR-769-5p hsa-miR-25-5p hsa-miR-4728-5p hsa-miR-126-5p hsa-miR-6502-5p hsa-miR-6778-3p hsa-miR-615-3p hsa-miR-4639-3p hsa-miR-6788-5p hsa-miR-27b-5p hsa-miR-4662a-5p hsa-miR-183-5p hsa-miR-20b-5p hsa-miR-1252-5p
hsa-miR-222-3p hsa-miR-124-3p hsa-miR-2052 hsa-miR-770-5p hsa-miR-4708-5p hsa-miR-520e-3p hsa-miR-143-3p hsa-miR-5693 hsa-miR-5692a hsa-miR-204-3p hsa-miR-6509-5p hsa-miR-6806-5p
